Organism: Bos taurus
Source: Gene Ontology annotations
Aspect: biological process
Evidence codes: IEA electronic annotation

Genes annotated directly (1):
- APOE (apolipoprotein E): involved in, IEA

Further genes annotated to more specific terms (5):
CLU LDLR PFDN2 PFDN5 PFDN6

GO term: regulation of amyloid fibril formation
Any process that modulates the frequency, rate or extent of amyloid fibril formation.
Identifier: GO:1905906
Parent terms: is a regulation of protein metabolic process; is a regulation of supramolecular fiber organization
Regulates: regulates amyloid fibril formation
Child terms with annotated genes: negative regulation of amyloid fibril formation (6)
